Organism: Caenorhabditis elegans
Source: WormEnrichr library GO Molecular Function 2018
Set type: genes annotated to a Gene Ontology molecular function

Genes (9):
- abts-1 (Anion exchange protein)
- sulp-1 (STAS domain-containing protein)
- sulp-2 (STAS domain-containing protein)
- sulp-3 (Sulfate permease family protein 3)
- sulp-4 (STAS domain-containing protein)
- sulp-5 (STAS domain-containing protein)
- sulp-6 (STAS domain-containing protein)
- sulp-7 (SLC26A/SulP transporter domain-containing protein;STAS domain-containing protein)
- sulp-8 (STAS domain-containing protein)

Gene list: ion antiporter activity (GO:0099516)
